Organism: Homo sapiens
Source: Enrichr library Human Gene Atlas
Set type: genes expressed above or below average in a tissue or tissue sample
Resource: http://biogps.org/downloads/

Genes (314):
AARSD1, ABHD1, ACE, ACE2, ACSBG2, ACTL7B, ACTL9, ADAM29, ADAM30, ADCY10, ADO, ADORA3, AFG1L, AGBL2, AGBL5, AKAP1, AKAP4, ALG8, ALLC, AMH, AMZ2, AP1G1, AP2B1, APPL2, AQP5,
ARHGAP35, ASB9, ATF7IP2, BACH1, BBX, BOLL, BRDT, BTG4, C16orf78, C9orf43, CABS1, CABYR, CACUL1, CALR3, CAPN11, CARMIL1, CATSPERD, CATSPERG, CCDC136, CCDC62, CCDC7, CCDC70, CCHCR1, CCT6B, CDNF,
CEP164, CETN3, CFAP210, CFAP300, CFAP36, CFAP53, CFAP70, CHCT1, CHKA, CHODL, CHST3, CITED1, CLPB, CMTM1, CMTM2, COIL, COQ7, CRISP1, CRISP2, CRYBG3, CSNK1G1, CSNK2A2, CST9L, CTSV, CUL2,
CUL3, CYLC2, DCAF1, DCP1B, DDA1, DDX20, DDX3X, DEFB126, DEFB129, DIAPH2, DKFZP434F1819, DMRT1, DNAAF11, DNAJB8, DNAJC18, DNAJC4, DNALI1, DNHD1, DRG1, DXO, DYNC2I1, DYNLT2, DZIP1, EDDM3A, EDDM3B,
EIF2B3, EIF4G3, EPPIN, ERG28, FAM135A, FAM184A, FAM220A, FAM76B, FBF1, FBXO15, FBXO21, FBXO36, FNDC11, FNDC8, FRS3, GALNTL5, GARIN1B, GGA1, GK3, GKAP1, GLB1L, GPR137, GRB14, GRK4, GSTM3,
GYG1, HCFC2, HMGB4, HMGN5, HSD17B3, HSPA1L, IDE, IFI27L1, IFT122, IFT81, IFT88, ILRUN, INHA, INTS6, IQCF2, IQUB, IRGC, ISYNA1, ITCH, JAM2, JHY, KCTD13, KCTD19, KHDRBS3, KLHDC10,
KLHL10, KLHL15, KLHL7, KPNA5, LOC100288671, LOC120379, LOC126295, LOC130576, LOC196394, LOC202134, LOC90693, LOC91614, LPIN1, LRP8, LRRC18, MAGEB1, MAGEB2, MAMLD1, MARCHF10, MARK4, MERTK, METTL22, MFAP3L, MLF1, MMD2,
MOK, MRO, MROH7, MS4A14, MTNAP1, MYCBPAP, MYL6B, MYO9A, NBR1, NEK3, NEK4, NR0B1, NSD1, NSUN4, NT5C1B, NUDT11, NUP98, NXF3, NXT2, OAZ3, OBSL1, OCRL, ODF1, ODF2, OOSP2,
OR10A7, OR7E12P, OSCP1, PALS2, PAOX, PAQR3, PDE1A, PDHA2, PER2, PGK2, PHC1, PHF13, PIWIL1, PIWIL4, PLCD1, PLCZ1, PLPP4, PMS1, POM121L9P, POMZP3, PPEF1, PPFIA1, PPM1G, PPP2R1B, PRKAR2A,
PRND, PRPS1L1, PRR30, PRRC2A, PSMC3IP, PSORS1C1, RAB3IP, RAD17, RANBP2, REEP1, RGS22, RNASE1, RNF141, RNF214, RPP38, RTKN2, RTL9, RWDD2A, SAP130, SAXO4, SBF1, SCP2D1, SEL1L2, SERPINA5, SESN1,
SFMBT1, SHARPIN, SHCBP1L, SLAIN2, SLCO6A1, SLF2, SMARCA1, SNAPC1, SOX5, SOX9, SPACA3, SPAG6, SPATA18, SPATA7, SPINT3, SPMIP4, SRPK2, SSUH2, SSX2IP, SSX3, STK31, STRN4, STX2, SUPT20H, SURF2,
SWT1, SYCP2, TAF7L, TBC1D8, TCP11, TEX14, TEX26, TEX30, THAP5, TJP1, TJP3, TMCO2, TOMM34, TPPP2, TPR, TSNAXIP1, TSSK2, TTC12, TTLL5, TXNRD3, UBE2N, UBXN8, ULK4, USP2, USP6,
WDR62, WFDC6, WNK3, WT1, ZC2HC1C, ZCCHC14, ZCWPW1, ZFAND4, ZNF341, ZNF541, ZNF567, ZNF596, ZNF683, ZNF711

Gene list: TestisGermCell
